Gene set: phenotypic reversion
Species: Mus musculus (genes given as human orthologs)
Database: Harmonizome dataset MPO Gene-Phenotype Associations
Description: wild-type phenotype restored from a previously characterized mutant phenotype (Mammalian Phenotype Ontology, MP_0003171)
Link: http://www.informatics.jax.org/searches/Phat.cgi?id=MP:0003171
Set type: phenotype
Association: gene-phenotype associations from phenotyping studies of knockout mice
Measurement: association by various assays depending on phenotype

Genes (8):
ASIP, KIT, HPRT1, OCA2, MYO5A, MITF, AXIN1, MBP
